RAP2A (Homo sapiens): relations recorded in curated interaction databases

RAP2A interacts with ACVR1 (BIND/HPRD) [PMID 15761153]; AFDN (BioGRID/HPRD) [PMID 10224125, 33961781]; ANLN (BioGRID) [PMID 31586073]; ARHGAP29 (BIND/HPRD) [PMID 15752761]; ATM (BioGRID) [PMID 26186194]; ATXN3 (BioGRID) [PMID 33157014]; BLMH (BioGRID) [PMID 33961781]; BMPR1B (BIND/HPRD) [PMID 15761153]; CCT6A (BioGRID) [PMID 26344197]; CHEK1 (BioGRID) [PMID 33961781]; CIMAP3 (BioGRID) [PMID 26186194]; CTU1 (BioGRID) [PMID 33961781]; CTU2 (BioGRID) [PMID 33961781]; CWF19L1 (BioGRID) [PMID 33961781]; CYP2S1 (IntAct/BioGRID) [PMID 28514442]; DDX39A (BioGRID) [PMID 26344197]; EEF1A1 (IntAct/BioGRID) [PMID 18230642, 18624398]; ELAVL1 (BioGRID) [PMID 19322201]; EMP3 (IntAct) [PMID 30614533]; ENSA (IntAct/BioGRID) [PMID 18230642, 18624398]; FKBP2 (IntAct/BioGRID) [PMID 18230642, 18624398]; FNTA (IntAct) [PMID 15451670]; FNTB (IntAct/HPRD) [PMID 15451670]; FTH1 (BioGRID) [PMID 33961781]; FTL (IntAct/BioGRID) [PMID 18230642, 18624398].
RAP2A interacts with GABARAPL2 (BioGRID) [PMID 12581858]; GRIN1 (HPRD) [PMID 10862698]; GRIN2D (HPRD) [PMID 10862698]; HDAC6 (BioGRID) [PMID 35676659]; HRAS (IntAct) [PMID 11857081]; ITFG2 (BioGRID) [PMID 33961781]; JOSD1 (BioGRID) [PMID 33961781]; KIFAP3 (IntAct/BioGRID) [PMID 28514442]; KPTN (BioGRID) [PMID 33961781]; LAMP2 (BioGRID) [PMID 34079125]; LAMP3 (BioGRID) [PMID 34079125]; LONRF2 (BioGRID) [PMID 33961781]; MAP4K4 (BioGRID/HPRD) [PMID 14966141, 32640226, 33961781]; MARVELD2 (IntAct/BioGRID) [PMID 28514442]; MCM8 (BioGRID) [PMID 33961781]; MEMO1 (BioGRID) [PMID 33961781]; MINK1 (IntAct/BioGRID) [PMID 18930710, 33961781]; MOCOS (BioGRID) [PMID 33961781]; MOV10 (BioGRID) [PMID 22658674]; MTOR (BioGRID) [PMID 25446900]; NCOA1 (BioGRID) [PMID 33961781]; NCSTN (IntAct/BioGRID) [PMID 28514442]; NEDD4 (BioGRID) [PMID 20159449, 28405688]; NSF (BioGRID) [PMID 26344197]; NXF1 (BioGRID) [PMID 22658674].
RAP2A interacts with P2RY14 (BioGRID) [PMID 26186194]; PECR (BioGRID) [PMID 33961781]; PHF19 (BioGRID) [PMID 26186194]; PLG (IntAct/BioGRID) [PMID 18230642, 18624398]; RAB40B (BioGRID) [PMID 35293963]; RABGGTB (IntAct/BioGRID) [PMID 26186194, 28514442, 33961781]; RAD54L2 (BioGRID) [PMID 33961781]; RAF1 (BIND/BioGRID/HPRD) [PMID 9523700, 15752761, 36244648]; RALGDS (BioGRID/HPRD) [PMID 10085114, 11786539, 28405688]; RAP1GDS1 (BioGRID) [PMID 33961781]; RAP2B (BioGRID) [PMID 33961781]; RAP2C (BioGRID) [PMID 33961781]; RAPGEF3 (BioGRID) [PMID 10777494]; RAPGEF4 (BioGRID) [PMID 10777494]; RAPGEF5 (BioGRID/HPRD) [PMID 10777494]; RAPGEF6 (BioGRID/HPRD) [PMID 11524421, 33961781]; RASIP1 (HPRD) [PMID 15031288]; RASSF5 (BioGRID/HPRD) [PMID 11857081]; RGL1 (IntAct/BioGRID) [PMID 32296183, 33961781]; RGS14 (BioGRID/HPRD) [PMID 10926822]; RRP9 (IntAct/BioGRID) [PMID 18230642, 18624398]; RUNDC3A (IntAct/BioGRID/HPRD) [PMID 9523700, 32296183]; S1PR1 (IntAct/BioGRID) [PMID 28514442]; SDC1 (IntAct/BioGRID) [PMID 28514442]; SERPINA1 (IntAct/BioGRID) [PMID 18230642, 18624398].
RAP2A interacts with SGK1 (BioGRID) [PMID 26186194]; SHMT2 (BioGRID) [PMID 22658674]; SLC30A4 (BioGRID) [PMID 26186194]; SMAD1 (BIND/HPRD) [PMID 15761153]; TDP2 (BioGRID) [PMID 33961781]; TGFBR1 (BIND/HPRD) [PMID 15761153]; TM7SF2 (IntAct/BioGRID) [PMID 18230642, 18624398]; TMEM185A (IntAct/BioGRID) [PMID 26186194, 28514442]; TNIK (BioGRID/HPRD) [PMID 15342639, 33961781]; TRAPPC2 (BioGRID) [PMID 33961781]; TRAPPC2B (BioGRID) [PMID 33961781]; TRMT6 (BioGRID) [PMID 33961781]; TRMU (BioGRID) [PMID 33961781]; TSR3 (BioGRID) [PMID 33961781]; VDAC3 (IntAct/BioGRID) [PMID 28514442].